# mebendazole

Organism: Homo sapiens
Source: DSigDB
Evidence: approved drug, PubChem bioassay activity

Targets (16):
- NR1H4 (nuclear receptor subfamily 1 group H member 4): Potency 1.059 uM
- ATAD5 (ATPase family AAA domain containing 5): ATAD5 Potency (uM) 2.96482 uM; Potency 3.2013 uM
- TP53 (tumor protein p53): Potency 0.1604 uM; Ratio Potency (uM) 0.21396 uM
- PPARG (peroxisome proliferator activated receptor gamma)
- ABCB1 (ATP binding cassette subfamily B member 1)
- KDR (kinase insert domain receptor): IC50 8.8 uM
- GMNN (geminin DNA replication inhibitor): Potency 0.2857 uM
- AR (androgen receptor): Ratio Potency (uM) 0.348612 uM
- TDP1 (tyrosyl-DNA phosphodiesterase 1): Potency 0.2546 uM; Potency 0.3264 uM; Potency 0.3597 uM; Potency 0.4611 uM
- HTR1E (5-hydroxytryptamine receptor 1E)
- ABL1 (ABL proto-oncogene 1, non-receptor tyrosine kinase): Ki 4.6 uM; IC50 5.0 uM
- CYP1A2 (cytochrome P450 family 1 subfamily A member 2)
- AHR (aryl hydrocarbon receptor): AhR Potency (uM) 3.87852 uM; Potency 4.522 uM
- NFE2L2 (NFE2 like bZIP transcription factor 2): Ratio Potency (uM) 3.75751 uM
- STK33 (serine/threonine kinase 33)
- MAPK10 (mitogen-activated protein kinase 10)
